CAD (Homo sapiens): relations recorded in MSigDB transcription factor motif sets

CAD has its expression controlled by FOXF2; MAX [PMID 9811896, 9869632, 11673469, 12177005, 12776177, 17967894]; MYC [PMID 9811896, 9869632, 11673469, 12177005, 12776177, 17967894]; SP1.